# rheumatic fever

Organism: Xenopus tropicalis
Source: Alliance of Genome Resources disease annotations
Evidence codes: IEA electronic annotation

A connective tissue disease that develops from an antecedent Group A Streptococcal pharyngeal infection and has symptom carditis, has symptom polyarthritis, has symptom chorea, has symptom erythema marginatum, has symptom subcutaneous nodules, has symptom arthralgia, has symptom prolonged PR interval, and/or has symptom fever.

Associated genes (5):
- LOC100494903 (intercellular adhesion molecule 5): marker via orthology, IEA based on ICAM1 (Hsa)
- mhc2-daa (major histocompatibility complex, class II, DA alpha): implicated via orthology, IEA based on HLA-DQA1 (Hsa)
- gc (group-specific component (vitamin D binding protein)): implicated via orthology, IEA based on GC (Hsa)
- mhc2-dab (major histocompatibility complex, class II, DA beta): implicated via orthology, IEA based on HLA-DQB1 (Hsa), HLA-DRB1 (Hsa)
- LOC100494743 (intercellular adhesion molecule 5): marker via orthology, IEA based on ICAM1 (Hsa)

Further genes annotated to more specific terms (20):
acta2, bax, cd36, cd36l, clec4ml, col1a1, col3a1, gapdh, gsn, igf1, il10, inhba, lef1, mmp9.2, snai1, socs1, twist1, vcam1, zeb1, zeb2

Identifier: DOID:1586
Synonyms: Acute Articular Rheumatism; Acute Articular Rheumatisms; Acute Rheumatic Arthritides; Acute Rheumatic Arthritis; Acute Rheumatic Fever; Acute Rheumatic Fevers
Parent terms: is a rheumatic disease; is a arthritis; is a Streptococcal Infections
Child terms with annotated genes: rheumatic heart disease (24)
